Relations of Homo sapiens EEF1AKMT1 in curated interaction databases, through Pathway Commons

EEF1AKMT1 interacts with EEF1A1 (IntAct/BioGRID) [PMID 28514442, 33961781]; EEF1A2 (IntAct/BioGRID) [PMID 28514442, 33961781]; EGLN1 (IntAct/BioGRID) [PMID 28514442, 33961781]; NDN (IntAct/BioGRID) [PMID 24722188, 26871637]; NFS1 (IntAct/BioGRID) [PMID 28514442]; RNF123 (BioGRID) [PMID 29676528]; TTLL12 (IntAct/BioGRID) [PMID 28514442, 33961781].